microRNA set: signal transduction by trans-phosphorylation
Species: Homo sapiens
Database: miEAA, miRPathDB GO Biological process mature

microRNAs (2):
hsa-miR-199a-5p, hsa-miR-378a-3p
